Organism: Homo sapiens
Source: Harmonizome dataset DisGeNET Gene-Disease Associations
Set type: disease
Association: gene-disease associations curated from genetic association studies
Measurement: genetic association by data aggregation from genome-wide association and other genetic association studies

Genes (9):
CSF1R, TYROBP, AARS1, CSF1, MAPT, CTSA, AARS2, AIF1, CSF2

Set: Hereditary Diffuse Leukoencephalopathy With Spheroids
Link: https://www.disgenet.org/browser/0/1/0/C3711381
